microRNA set: positive regulation of myeloid leukocyte differentiation (GO:0002763)
Species: Mus musculus
Database: miEAA, GO Annotations indirect mature

microRNAs (13):
mmu-miR-26a-5p, mmu-miR-467g, mmu-miR-466l-3p, mmu-miR-297b-3p, mmu-miR-24-3p, mmu-miR-34b-5p, mmu-miR-5101, mmu-miR-466e-3p, mmu-miR-466a-3p, mmu-miR-466d-3p, mmu-miR-3095-5p, mmu-miR-324-3p, mmu-miR-208a-5p
